malonate catabolic process
Xenopus tropicalis, Gene Ontology annotations

The chemical reactions and pathways resulting in the breakdown of malonate, the propanedioate ion.

Identifier: GO:0090410
Parent terms: is a dicarboxylic acid catabolic process
Aspect: biological process
Evidence codes: IEA electronic annotation

Genes annotated directly (1):
- acsf3 (acyl-CoA synthetase family member 3): acts upstream of or within, IEA
